global genome nucleotide-excision repair
Saccharomyces cerevisiae S288C, Gene Ontology annotations

The nucleotide-excision repair process in which DNA lesions are removed from nontranscribed strands and from transcriptionally silent regions over the entire genome.

Identifier: GO:0070911
Synonyms: GG-NER; GGR; global genome NER; global genomic nucleotide-excision repair; global genomic repair
Parent terms: is a nucleotide-excision repair
Aspect: biological process
Evidence codes: IDA direct assay; IMP mutant phenotype; NAS non-traceable author statement

Genes annotated directly (10):
- RAD7 (UV-damaged DNA-binding protein RAD7): involved in, NAS PMID:16675952; IDA PMID:18996839
- ABF1 (DNA-binding protein ABF1): involved in, IMP PMID:10601031; IDA PMID:15177043; IDA PMID:18996839
- DOT1 (histone methyltransferase DOT1): involved in, IMP PMID:21460225
- PAF1 (Paf1p): involved in, IMP PMID:21737840
- CUL3 (cullin CUL3): involved in, NAS PMID:16675952
- ELC1 (elongin C): involved in, NAS PMID:16675952; IMP PMID:18817898
- HHT1 (histone H3): involved in, IMP PMID:21460225
- RAD16 (DNA repair protein RAD16): involved in, NAS PMID:16675952; IDA PMID:18996839
- RTF1 (RNA polymerase-associated protein): involved in, IMP PMID:21737840
- HHT2 (histone H3): involved in, IMP PMID:21460225

Complexes and other annotated entities (2):
- Global genome repair CUL3-RAD7-RAD16-ELC1 ubiquitin ligase complex: involved in, NAS PMID:16675952
- Nucleotide excision repair factor 4 complex: involved in, IDA PMID:18996839
